Organism: Homo sapiens
Source: Enrichr library DisGeNET
Set type: genes associated with a disease
Resource: https://www.disgenet.org

Genes (12):
- TOX3 (TOX high mobility group box family member 3)
- BRCA1 (BRCA1 DNA repair associated)
- LHCGR (luteinizing hormone/choriogonadotropin receptor)
- TMSB4Y (thymosin beta 4 Y-linked)
- MEN1 (menin 1)
- PRLR (prolactin receptor)
- AR (androgen receptor)
- RAD51B (RAD51 paralog B)
- SULT1A1 (sulfotransferase family 1A member 1)
- CHEK2 (checkpoint kinase 2)
- ESR1 (estrogen receptor 1)
- BRCA2 (BRCA2 DNA repair associated)

Set: Breast Neoplasms, Male
